Organism: Homo sapiens
Source: Harmonizome dataset GO Molecular Function Annotations
Set type: molecular function
Association: gene-molecular function associations from curated gene annotations
Measurement: association by literature curation

Genes (10):
- CRP (C-reactive protein)
- CALR (calreticulin)
- C1QBP (complement C1q binding protein)
- CD93 (CD93 molecule)
- CR1 (complement C3b/C4b receptor 1 (Knops blood group))
- APCS (amyloid P component, serum)
- PTX3 (pentraxin 3)
- MASP2 (MBL associated serine protease 2)
- ITGAM (integrin subunit alpha M)
- ITGAV (integrin subunit alpha V)

Gene set: opsonin binding
Interacting selectively and non-covalently with an opsonin, such as a complement component or antibody, deposited on the surface of a bacteria, virus, immune complex, or other particulate material. (Gene Ontology, GO_0001846)
Link: http://amigo.geneontology.org/amigo/term/GO:0001846
